Organism: Homo sapiens
Source: miEAA, miRWalk GO mature

microRNAs (5):
hsa-miR-222-3p, hsa-miR-224-5p, hsa-miR-335-5p, hsa-miR-373-3p, hsa-miR-486-5p

microRNA set: GO0002768 immune response regulating cell surface receptor signaling pathway
